# positive regulation of protein serine/threonine kinase activity

Organism: Bos taurus
Source: Gene Ontology annotations
Aspect: biological process
Evidence codes: ISS sequence or structural similarity

Any process that increases the rate, frequency, or extent of protein serine/threonine kinase activity.

Genes annotated directly (4):
- CIB1 (calcium and integrin binding 1): involved in, ISS
- ETAA1 (ETAA1 activator of ATR kinase): involved in, ISS
- HMGA2 (high mobility group AT-hook 2): involved in, ISS (has input DNA-dependent protein kinase complex; part of regulation of double-strand break repair via nonhomologous end joining)
- RHOA (ras homolog family member A): involved in, ISS

Further genes annotated to more specific terms (2):
MAP3K7, RAPGEF2

Identifier: GO:0071902
Parent terms: is a positive regulation of protein kinase activity; is a regulation of protein serine/threonine kinase activity
Child terms with annotated genes: positive regulation of MAP kinase activity (1); positive regulation of cAMP-dependent protein kinase activity (1)
